Organism: Rattus norvegicus
Source: miEAA, GO Annotations indirect mature

microRNAs (5):
rno-miR-344b-1-3p rno-miR-181c-5p rno-miR-144-3p rno-miR-27a-3p rno-miR-199a-5p

microRNA set: I-kappaB phosphorylation (GO:0007252)
